Compound: 172889-27-9
Species: Homo sapiens
Database: DSigDB
Evidence: text mining of abstracts

Genes named with it (75):
- CCN2 (cellular communication network factor 2): PMID 20432467, 20432467, 22350758, 21667293, 21667293, 21667293
- MAPK3 (mitogen-activated protein kinase 3): PMID 24769368, 20307614, 20307614, 23178654, 22886995, 22068908
- AURKB (aurora kinase B): PMID 21883956, 21883956, 20022952, 21771771, 21954875, 23085839
- ATP8A2 (ATPase phospholipid transporting 8A2): PMID 22208917, 21883956, 22728821, 20978090, 23085839, 21505453
- CSK (C-terminal Src kinase): PMID 24557763, 20431062, 21145940, 24569994, 20128810, 21367918
- PTK2B (protein tyrosine kinase 2 beta): PMID 19941984, 21576132, 21926342, 21926342, 24072693, 24072693
- OPTN (optineurin): PMID 23066151, 22948287, 20181660, 20181660, 21212273
- GJA1 (gap junction protein alpha 1): PMID 23718910, 23718910, 21618533, 20232318, 20232318
- PGP (phosphoglycolate phosphatase): PMID 19774464, 22531608, 22911581, 24009826, 22200849, 24299787
- ABCA1 (ATP binding cassette subfamily A member 1): PMID 21920544, 20022952, 23422267, 20431062, 21423210, 20553682
- PRRT2 (proline rich transmembrane protein 2): PMID 21592972, 20649597, 21606925, 22532564, 23733502, 20862675
- ERBB2 (erb-b2 receptor tyrosine kinase 2): PMID 23271292, 22350758, 23319332, 22658320, 25020520
- REEP5 (receptor accessory protein 5): PMID 20036247, 21712056, 20852045, 20959139, 20420821, 23472139
- IRF6 (interferon regulatory factor 6): PMID 21376387, 23585225, 23246833, 21769868, 20649597, 22786868
- COX8C (cytochrome c oxidase subunit 8C): PMID 22120166, 22460711, 20522022, 24552351, 23571270
- RNY4 (RNA, Ro60-associated Y4): PMID 20542358, 22702219, 19774464, 20121819, 24220380, 22531608
- ACKR5 (atypical chemokine receptor 5): PMID 22948287, 21367918, 24072693, 22349424, 23916475, 22674286
- ADCY8 (adenylate cyclase 8): PMID 21771771, 20573894, 21712088, 20959139, 24271058, 23499767
- POLD4 (DNA polymerase delta 4, accessory subunit): PMID 20181660, 23149288, 22200849, 23673518, 20093046, 19797620
- TLR4 (toll like receptor 4): PMID 21898535, 20649597, 22447928, 24637265, 24637265, 21127066
- F9 (coagulation factor IX): PMID 24428562, 20189992, 20437588, 23108098, 23108098, 20482247
- ACP1 (acid phosphatase 1): PMID 20568296, 22460711, 22829592, 22061963, 24552351, 23571270
- VEGFA (vascular endothelial growth factor A): PMID 20833166, 20532039, 20006737, 21061058, 21725735, 22244830
- VEGFC (vascular endothelial growth factor C): PMID 20370688, 24048742, 24841138, 22817694, 22817694
- ISYNA1 (inositol-3-phosphate synthase 1): PMID 20155328, 20369000, 20649597, 23838580, 25006397, 20015194
- MMP9 (matrix metallopeptidase 9): PMID 24162594, 22699812, 24841138, 24072693, 23933586, 22349424
- IL1B (interleukin 1 beta): PMID 22265659, 20833166, 20006737, 20006737, 20302643, 20302643
- CASP3 (caspase 3): PMID 20416357, 22728821, 20155328, 22006118, 20645409, 22333592
- PPARG (peroxisome proliferator activated receptor gamma): PMID 20006737, 22019447, 23439602, 22062947, 24145189
- RAC1 (Rac family small GTPase 1): PMID 22890232, 22460711, 24217647, 20448461, 22505999, 20652027
- ICAM1 (intercellular adhesion molecule 1): PMID 23718910, 22806890, 22806890, 23864846, 24953245, 24953245
- SSTR4 (somatostatin receptor 4): PMID 21712056, 21712056, 21712056, 19911269, 20388507, 20388507
- EREG (epiregulin): PMID 19815064, 20380832, 20380832, 22658320, 20233211, 23123743
- EDN1 (endothelin 1): PMID 21792912, 21792912, 22073262, 22073262, 20553682, 20036247
- IL6 (interleukin 6): PMID 22948287, 21769868, 24048742, 24048742, 20840632, 23952047
- STAT3 (signal transducer and activator of transcription 3): PMID 24069562, 23108098, 22246246, 21270124, 21708247, 20197088
- IL2 (interleukin 2): PMID 23029201, 21961284, 21961284, 21345943, 21345943
- MMP14 (matrix metallopeptidase 14): PMID 22315223, 22315223, 22038627, 22038627, 24841138, 24037816
- CASP9 (caspase 9): PMID 22728821, 22006118, 21819973, 21819973, 20493203
- DDR2 (discoidin domain receptor tyrosine kinase 2): PMID 21251911, 24769368, 22957720, 22676352, 21376387, 22208917
- KDR (kinase insert domain receptor): PMID 21061058, 21061058, 22019447, 22019447, 22062947, 24145189
- AGT (angiotensinogen): PMID 20307614, 21769868, 24859649, 21926342, 21340460, 20508392
- FN1 (fibronectin 1): PMID 23718910, 22073262, 21084641, 20448461, 21940794, 23567296
- CYSLTR2 (cysteinyl leukotriene receptor 2): PMID 20080869, 22797318, 23066026, 24578342, 22517768
- POTEF (POTE ankyrin domain family member F): PMID 22350262, 20631164, 24901433, 23567296, 20652027, 22734041
- MMP2 (matrix metallopeptidase 2): PMID 22699812, 24841138, 22766276, 24072693, 24503541
- CBFA2T2 (CBFA2/RUNX1 partner transcriptional co-repressor 2): PMID 22496359, 24266852, 24686085, 22349424, 23735482
- RHO (rhodopsin): PMID 20833166, 20006737, 21061058, 23439602, 20636478
- SMAD2 (SMAD family member 2): PMID 21395548, 21852242, 21865730, 21225226, 24503541
- PI3 (peptidase inhibitor 3): PMID 21046121, 24821093, 20304029, 23571309, 23850990, 20015194
- CAV3 (caveolin 3): PMID 24557763, 24557763, 23804206, 23271292, 20237582, 21576132
- SLC7A1 (solute carrier family 7 member 1): PMID 22302306, 22342303, 23973200, 22797318, 25051199
- ROCK1 (Rho associated coiled-coil containing protein kinase 1): PMID 23178654, 24428562, 24030758, 24065056, 22517768
- EGF (epidermal growth factor): PMID 21349822, 21606925, 21486282, 24484548, 21046121, 21046121
- MAP3K1 (mitogen-activated protein kinase kinase kinase 1): PMID 22886995, 22068908, 22237798, 19037712, 22797318, 23615537
- CDH2 (cadherin 2): PMID 24246580, 22833523, 20705589, 21395548, 24183378, 21367918
- RNASEH2A (ribonuclease H2 subunit A): PMID 19941984, 22675553, 22675553, 21757754, 23422267, 23108098
- IGFBP1 (insulin like growth factor binding protein 1): PMID 22911581, 24183378, 22496359, 25020520, 23673518, 21212273
- SRC (SRC proto-oncogene, non-receptor tyrosine kinase): PMID 21901128, 22333592, 23900414, 21897118, 20380832, 22246246
- GRIN2B (glutamate ionotropic receptor NMDA type subunit 2B): PMID 22993256, 24787897, 23872878, 19864302, 21800351, 21147838
- PTK2 (protein tyrosine kinase 2): PMID 22266908, 22120166, 22120166, 21875461, 23439602, 24162594
- CYBB (cytochrome b-245 beta chain): PMID 21340460, 24843732, 20959139, 20420821, 23472139
- PRDX2 (peroxiredoxin 2): PMID 20336608, 22068908, 21098033, 22890232, 24217647, 23805846
- ESR1 (estrogen receptor 1): PMID 21757754, 21175263, 22192930, 22734041, 23232926
- MERTK (MER proto-oncogene, tyrosine kinase): PMID 21349822, 24727858, 19911269, 23123743, 23232926
- KRT10 (keratin 10): PMID 20085748, 23496660, 22198508, 21486282, 22061963
- JAK2 (Janus kinase 2): PMID 23743347, 23108098, 21270124, 20951127, 24552351, 20197088
- EPHB2 (EPH receptor B2): PMID 23066151, 23677800, 23933651, 21757754, 20153839, 21234229
- DECR1 (2,4-dienoyl-CoA reductase 1): PMID 20553682, 20368025, 20852045, 24517733, 23232926
- BDNF-AS (BDNF antisense RNA): PMID 22886995, 20631164, 20870010, 20573894, 22924694, 24271058
- SGSM3 (small G protein signaling modulator 3): PMID 24069562, 22200849, 21712088, 20959139, 21748785
- PXDN (peroxidasin): PMID 21898535, 21940794, 24162594, 23626821, 23124605, 22570868
- F2RL3 (F2R like thrombin or trypsin receptor 3): PMID 23082158, 24030758, 20586915, 23571309, 21910008
- EGFR (epidermal growth factor receptor): PMID 22208917, 22105860, 22943437, 22833523, 20085748, 20532039
- SLC25A20 (solute carrier family 25 member 20): PMID 20378833, 21521363, 20237582, 19693664, 20522022, 24428562
